Organism: Homo sapiens
Source: Harmonizome dataset HPO Gene-Disease Associations
Set type: phenotype
Association: gene-phenotype associations by mapping disease genes to disease phenotypes
Measurement: association by data aggregation

Genes (1691):
A2ML1 AAAS AARS1 ABAT ABCA12 ABCB7 ABCC6 ABCC8 ABCC9 ABCD1 ABCD3 ABCD4 ABCG5 ABCG8 ABHD12 ACADS ACADSB ACAN ACE ACO2 ACOX1 ACP5 ACSL4 ACTA1 ACTB
ACTG1 ACTG2 ACVR1 ACVRL1 ADA ADA2 ADAMTS10 ADAMTS2 ADAMTSL2 ADAMTSL4 ADAR ADAT3 ADCY5 ADCY6 ADGRG1 ADK ADNP ADSL AGA AGGF1 AGL AGPAT2 AGPS AGRN AGT
AGTR1 AGXT AHDC1 AHI1 AIFM1 AIMP1 AIP AIPL1 AIRE AKR1D1 AKT1 AKT2 AKT3 ALDH18A1 ALDH3A2 ALDOA ALG1 ALG13 ALG3 ALMS1 ALOX12B ALOXE3 ALPL ALS2 ALX1
ALX3 ALX4 AMACR AMER1 AMMECR1 AMPD2 ANK1 ANKH ANKRD11 ANKRD55 ANO10 ANO5 ANOS1 ANTXR1 ANTXR2 AP1S2 AP2S1 AP3B1 AP4B1 AP4E1 AP4M1 AP4S1 APC APP APTX
AR ARFGEF2 ARHGAP31 ARID1A ARID1B ARL13B ARL6 ARMC5 ARNT2 ARSB ARSL ARVCF ARX ASAH1 ASNS ASPA ASPH ASPM ASPNAT ASXL1 ATIC ATL1 ATL3 ATM ATP10A
ATP2A2 ATP6V0A2 ATP7A ATP7B ATPAF2 ATR ATRIP ATRX AUH AVP AXIN2 B2M B3GALNT2 B3GALT6 B3GAT3 B3GLCT B3GNT1 B4GALNT1 B4GALT1 B4GALT7 B9D1 B9D2 BAAT BAG3 BANF1
BAZ1B BBIP1 BBS1 BBS10 BBS12 BBS2 BBS4 BBS5 BBS7 BBS9 BCAP31 BCL11A BCOR BCR BDNF BHLHA9 BICD2 BIN1 BLM BLNK BMP1 BMP15 BMP2 BMP4 BMPER
BMPR1A BMPR1B BMS1 BPNT2 BRAF BRCA2 BRIP1 BRWD3 BSCL2 BTK BTRC BUB1 BUB1B BUB3 C12orf57 C19orf12 C1R C2CD3 C4A CA2 CACNA1C CALR CAMKMT CANT1 CAPN3
CASK CASR CAV1 CAV3 CAVIN1 CBL CBS CC2D2A CCBE1 CCDC22 CCDC39 CCDC40 CCDC8 CCN2 CCN6 CCND2 CCNQ CCR6 CCT5 CD19 CD247 CD79A CD79B CD81 CD96
CDAN1 CDC6 CDH3 CDIN1 CDK5RAP2 CDKL5 CDKN1C CDON CDT1 CEP126 CEP135 CEP152 CEP164 CEP290 CEP41 CEP57 CEP63 CES1 CFAP298 CFAP418 CFI CFL2 CHAT CHD7 CHEK2
CHKB CHL1 CHMP1A CHN1 CHRM3 CHRNA1 CHRNA7 CHRNB1 CHRND CHRNE CHRNG CHST14 CHST3 CHSY1 CHUK CILK1 CISD2 CITED2 CLCF1 CLCN5 CLCN7 CLIC2 CLIP2 CLP1 CLPP
CNTN1 CNTN4 CNTNAP1 COASY COG1 COG4 COG6 COL10A1 COL11A1 COL11A2 COL12A1 COL17A1 COL18A1 COL1A1 COL1A2 COL27A1 COL2A1 COL3A1 COL4A1 COL5A1 COL5A2 COL6A1 COL6A2 COL6A3 COL7A1
COL9A1 COL9A2 COL9A3 COLEC11 COLQ COMP COMT COQ8A COQ9 COX15 COX4I2 COX7B CPAP CPLANE1 CPOX CPT2 CR2 CRB1 CRBN CREBBP CRKL CRLF1 CRPPA CRTAP CRX
CRYAB CSF3R CSPP1 CTC1 CTCF CTDP1 CTLA4 CTNNB1 CTNND2 CTNS CTSA CTSC CTSD CTSK CUL4B CUL7 CYB5R3 CYBA CYBB CYFIP1 CYP11B1 CYP19A1 CYP1B1 CYP21A2 CYP26B1
CYP27A1 CYP27B1 CYP2R1 CYP2U1 CYP7B1 D2HGDH DACT1 DAG1 DCAF8 DCHS1 DCLRE1C DCTN1 DDC DDHD1 DDR2 DDX11 DDX59 DEAF1 DES DGUOK DHCR24 DHCR7 DHFR DHODH DIS3L2
DKC1 DKK1 DLAT DLD DLG3 DLL3 DLX3 DLX5 DMD DMP1 DMPK DNA2 DNAAF1 DNAAF11 DNAAF19 DNAAF2 DNAAF3 DNAAF4 DNAAF5 DNAI1 DNAI2 DNAJB2 DNAJB6 DNAL1 DNASE1L3
DNM1L DNM2 DNMT1 DNMT3A DNMT3B DOCK6 DOCK8 DOK7 DOLK DPAGT1 DPM1 DPM2 DPP6 DPYD DPYS DRC1 DRC2 DRD5 DSE DSP DST DUOX2 DUOXA2 DUSP6 DUX4
DYM DYNC1H1 DYNC2H1 DYNC2I1 DYNC2I2 DYRK1A EBP ECE1 ECEL1 ECM1 EDA EDA2R EDAR EDARADD EDN1 EDN3 EDNRB EFEMP2 EFNB1 EFTUD2 EGR2 EHHADH EHMT1 EIF2AK3 EIF2B1
EIF2B2 EIF2B3 EIF2B4 EIF2B5 EIF4A3 ELAC2 ELN ELOVL4 ELP1 EMD EMG1 ENG ENPP1 EOGT EP300 EPCAM EPG5 EPHX1 EPOR ERBB3 ERCC1 ERCC2 ERCC3 ERCC4 ERCC5
ERCC6 ERCC6L2 ERCC8 ERF ERLIN2 ESCO2 ESR1 ETFA ETFB ETFDH EVC EVC2 EXOSC3 EXT1 EXT2 EYA1 EZH2 F10 F13A1 F2 F7 F8 F9 FA2H FAH
FAM111A FAM111B FAM20A FAM20C FANCA FANCB FANCC FANCD2 FANCE FANCF FANCG FANCI FANCL FANCM FARS2 FAS FAT4 FBLN1 FBLN5 FBN1 FBN2 FBXL4 FBXO38 FBXO7 FBXW4
FCGR3A FERMT1 FEZF1 FGA FGB FGD1 FGD4 FGF10 FGF14 FGF16 FGF17 FGF20 FGF23 FGF3 FGF8 FGF9 FGFR1 FGFR2 FGFR3 FGG FH FHL1 FIG4 FKBP10 FKBP14
FKRP FKTN FLII FLNA FLNB FLNC FLRT3 FLVCR1 FLVCR2 FMR1 FNBP4 FOS FOXC1 FOXE1 FOXF1 FOXG1 FOXRED1 FRAS1 FREM1 FREM2 FRG1 FSHR FTO FTSJ1 FUCA1
FUZ FXN FZD4 G6PC1 G6PC3 GABRD GAD1 GALNS GALNT3 GALT GAN GARS1 GATA1 GATA2 GATA3 GATA4 GATA5 GATA6 GBA1 GBA2 GBE1 GCDH GCH1 GCK GCM2
GDAP1 GDF1 GDF3 GDF5 GDF6 GDNF GFAP GFM1 GGCX GH1 GHR GHRHR GJA1 GJA5 GJB1 GJB2 GJB3 GJB4 GJB6 GJC2 GK GLA GLB1 GLE1 GLI2
GLI3 GLRA1 GLRB GLUL GLYCTK GMPPA GMPPB GNA11 GNAI3 GNAQ GNAS GNAS-AS1 GNB4 GNE GNPAT GNPTAB GNPTG GNS GORAB GOSR2 GP1BB GPC3 GPC4 GPC6 GPHN
GPSM2 GPX4 GRIA3 GRIP1 GRM1 GSC GTF2H5 GTF2I GTF2IRD1 GUCY2D GUSB H19 HACD1 HAMP HARS2 HBA1 HBA2 HBB HBG1 HBG2 HCCS HCFC1 HDAC4 HDAC6 HDAC8
HDAC9 HEPACAM HERC2 HES7 HESX1 HEXB HFE HGD HGSNAT HHAT HIBCH HIC1 HINT1 HIRA HJV HK1 HLA-B HLA-DPB1 HLA-DRB1 HMBS HMGA2 HMGB3 HNF1B HNRNPDL HOXA11
HOXA13 HOXB1 HOXD10 HOXD13 HPGD HPRT1 HRAS HS6ST1 HSD11B1 HSD17B10 HSD17B4 HSD3B7 HSF4 HSPB1 HSPB8 HSPD1 HSPG2 HTRA1 HUWE1 HYAL1 HYCC1 HYDIN HYLS1 IBA57 ICOS
IDH1 IDH2 IDS IDUA IER3IP1 IFIH1 IFITM5 IFNGR1 IFT122 IFT140 IFT172 IFT27 IFT43 IFT80 IGBP1 IGF1 IGF1R IGF2 IGHM IGHMBP2 IGLL1 IHH IKBKG IL10 IL11RA
IL12B IL12RB2 IL17RD IL1RAPL1 IL1RN IL21R IL23R IL2RA IL2RB IL2RG IL6 IL7R IMPDH1 INF2 INPP5E INPPL1 INS INSR INVS IQCB1 IRF5 IRF6 IRX5 ITCH ITGA6
ITGA7 ITGA8 ITGB4 IYD JAG1 JAK2 JAM3 KANSL1 KARS1 KAT6B KCNA1 KCNAB2 KCNE5 KCNJ1 KCNJ11 KCNJ13 KCNJ2 KCNJ8 KCNK9 KCNQ1OT1 KCNT1 KCTD1 KCTD7 KDM5C KDM6A
KIAA0319L KIF11 KIF1A KIF1B KIF22 KIF2A KIF5A KIF5C KIF7 KIFBP KISS1R KIT KL KLF1 KLHL41 KLLN KMT2A KMT2D KNL1 KPTN KRAS KRIT1 KRT1 KRT10 KRT14
KRT16 KRT17 KRT5 KRT9 L1CAM L2HGDH LAMA2 LAMA3 LAMB1 LAMB3 LAMC2 LAMP2 LARGE1 LARP7 LARS2 LBR LCA5 LDLRAP1 LEMD3 LETM1 LFNG LHCGR LHX1 LHX3 LHX4
LIAS LIFR LIG4 LIMK1 LINS1 LIPA LITAF LMBR1 LMNA LMNB2 LMX1B LPIN2 LRAT LRBA LRP2 LRP4 LRP5 LRPPRC LRRC8A LRSAM1 LTBP2 LTBP3 LTBP4 LTC4S LYST
LZTFL1 MAFB MAGEL2 MALT1 MAMLD1 MAN1B1 MAN2B1 MAP2K1 MAP2K2 MAPK1 MAPT MARS2 MASP1 MATN3 MATR3 MBD5 MBTPS2 MC2R MCM4 MCOLN1 MCPH1 MDM2 MECP2 MED12 MED17
MEF2C MEFV MEGF10 MEGF8 MEIS2 MEOX1 MESP2 METTL23 MFN2 MGAT2 MGME1 MGP MID1 MIF MIPOL1 MIR17HG MKKS MKRN3 MKS1 MLC1 MLH1 MLX MMACHC MMP1 MMP13
MMP14 MMP2 MMP9 MNX1 MOCS1 MOCS2 MOGS MPC1 MPDZ MPL MPLKIP MPST MPV17 MPZ MRPS16 MRPS22 MS4A1 MSH2 MSH6 MSX1 MSX2 MT-ATP8 MT-CO1 MT-CO2 MT-CO3
MT-ND1 MT-ND4 MT-ND5 MT-ND6 MT-TF MT-TH MT-TL1 MT-TQ MT-TS1 MT-TS2 MT-TW MTAP MTFMT MTHFR MTM1 MTMR2 MTRFR MUC1 MUSK MVK MYBPC1 MYCN MYD88 MYH14 MYH3
MYH7 MYH8 MYL2 MYO5A MYOT NAA10 NAGA NAGLU NALCN NBAS NBN NCF1 NCF2 NCF4 NDE1 NDN NDP NDRG1 NDUFA1 NDUFA11 NDUFAF1 NDUFAF2 NDUFAF3 NDUFAF4 NDUFAF5
NDUFB3 NDUFB9 NDUFS1 NDUFS2 NDUFS3 NDUFS4 NDUFS6 NDUFV1 NDUFV2 NEB NECTIN1 NECTIN4 NEFL NEK1 NEK8 NELFA NEU1 NEXMIF NF1 NF2 NFIX NFKB2 NFKBIA NGF NGLY1
NHEJ1 NHERF1 NHP2 NHS NIN NIPA1 NIPBL NKX2-1 NKX2-5 NKX3-2 NLRP1 NLRP12 NLRP3 NME1 NME8 NMNAT1 NOD2 NOG NOP10 NOTCH1 NOTCH2 NOTCH3 NPHP1 NPHP3 NPHP4
NPR2 NR2F1 NR4A3 NR5A1 NRAS NRTN NRXN1 NSD1 NSD2 NSDHL NSMF NSUN2 NT5C2 NT5E NTNG1 NTRK1 NUBPL OBSL1 OCA2 OCLN OCRL ODAD1 ODAD2 OFD1 OPHN1
ORC1 ORC4 ORC6 OSTM1 OTX2 P3H1 PAFAH1B1 PAH PAK3 PALB2 PANK2 PAPSS2 PAX1 PAX2 PAX3 PAX6 PAX8 PAX9 PCCA PCCB PCNA PCNT PCYT1A PDE11A PDE4D
PDE6D PDE8B PDGFB PDGFRA PDGFRB PDHA1 PDHX PDK3 PDSS1 PEPD PEX1 PEX10 PEX11B PEX12 PEX13 PEX14 PEX16 PEX19 PEX2 PEX26 PEX3 PEX5 PEX6 PEX7 PFKM
PGAP2 PGAP3 PGM1 PGM3 PHC1 PHEX PHF21A PHF6 PHF8 PHGDH PHYH PIEZO2 PIGA PIGL PIGN PIGO PIGT PIGV PIK3CA PIK3R1 PIK3R2 PIP5K1C PITX1 PITX2 PKHD1
PLA2G6 PLAU PLCB4 PLCG2 PLEC PLEKHG5 PLEKHM1 PLG PLOD1 PLOD2 PLOD3 PLP1 PLS3 PMM2 PMP22 PMS2 PNKP PNP PNPLA6 PNPO POC1A POF1B POLD1 POLE POLG
POLR1C POLR1D POMGNT1 POMGNT2 POMK POMP POMT1 POMT2 POR PORCN POU1F1 PPIB PPM1B PPT1 PQBP1 PRDM16 PRDM5 PREPL PRG4 PRICKLE2 PRKACA PRKAR1A PRKCD PRKCSH PRKRA
PROK2 PROKR2 PROP1 PRPS1 PRRX1 PRSS1 PRTN3 PRX PSAP PSAT1 PSMB8 PSMC3IP PSTPIP1 PTCH1 PTCH2 PTDSS1 PTEN PTF1A PTH PTH1R PTHLH PTPN11 PTPN2 PTPN22 PTS
PUF60 PUS1 PYCR1 QARS QDPR RAB18 RAB23 RAB33B RAB39B RAB3GAP1 RAB3GAP2 RAB40AL RAB7A RAD21 RAD50 RAD51C RAF1 RAG1 RAG2 RAI1 RAPSN RARB RARS2 RASA1 RB1
RBBP8 RBCK1 RBM10 RBM28 RBM8A RBPJ RD3 RDH12 RECQL4 REEP1 REEP2 RELN REN RET RETREG1 RFC2 RHBDF2 RIN2 RIPK4 RIT1 RMRP RNASEH2A RNASEH2B RNASEH2C RNASET2
RNF135 RNF168 RNF216 RNU4ATAC ROBO3 ROR2 RPE65 RPGR RPGRIP1 RPGRIP1L RPL11 RPL15 RPL26 RPL35A RPL5 RPS10 RPS17 RPS19 RPS24 RPS26 RPS29 RPS6KA3 RPS7 RRM2B RSPH1
RSPH4A RSPH9 RTEL1 RTN2 RTTN RUNX2 RXYLT1 RYR1 SACS SALL1 SALL4 SAMHD1 SATB2 SBDS SBF1 SBF2 SC5D SCARB2 SCARF2 SCN1A SCN4A SCN9A SDCCAG8 SDHA SDHAF1
SDHB SDHC SDHD SEC23A SEC63 SECISBP2 SELENON SEM1 SEMA3A SEMA3E SEMA5A SEPSECS SEPTIN9 SERPINF1 SERPINF2 SERPINH1 SETBP1 SETD5 SETX SF3B4 SFTPA2 SFTPB SFTPC SGCA SGCB
SGCD SGCG SGSH SH2B1 SH2B3 SH3BP2 SH3PXD2B SH3TC2 SHANK3 SHH SHOC2 SHOX SHROOM4 SIL1 SIM1 SIX1 SIX3 SIX5 SIX6 SKI SKIC3 SLC12A1 SLC12A3 SLC12A6 SLC16A2
SLC17A5 SLC20A2 SLC25A1 SLC25A19 SLC25A22 SLC26A2 SLC26A4 SLC29A3 SLC2A1 SLC2A10 SLC2A2 SLC33A1 SLC34A1 SLC34A2 SLC34A3 SLC35A2 SLC35A3 SLC35C1 SLC35D1 SLC37A4 SLC39A13 SLC3A1 SLC40A1 SLC46A1 SLC4A1
SLC52A2 SLC52A3 SLC5A5 SLC5A7 SLC6A5 SLC6A8 SLC7A7 SLC9A6 SLCO1B1 SLCO1B3 SLCO2A1 SLCO5A1 SLURP1 SLX4 SMAD3 SMAD4 SMAD6 SMARCA2 SMARCA4 SMARCAD1 SMARCAL1 SMARCB1 SMARCE1 SMC1A SMC3
SMCHD1 SMOC1 SMPD1 SMS SNAI2 SNAP29 SNIP1 SNRPN SNX10 SNX3 SOS1 SOST SOX10 SOX11 SOX18 SOX2 SOX9 SP110 SP7 SPAG1 SPART SPAST SPATA7 SPECC1L SPEG
SPG11 SPG7 SPINK1 SPR SPRED1 SPRY4 SPTAN1 SPTLC1 SPTLC2 SQSTM1 SRCAP SRD5A3 ST3GAL5 STAC3 STAMBP STAT3 STAT4 STIL STIM1 STING1 STK11 STRA6 STRADA STT3A STT3B
STUB1 STX16 SUCLA2 SUFU SULF1 SUMF1 SYN1 SYNGAP1 TACR3 TAF15 TAF2 TAFAZZIN TAP1 TAP2 TAPBP TARS2 TAT TBC1D20 TBC1D24 TBC1D7 TBCE TBL2 TBX1 TBX15 TBX2
TBX22 TBX3 TBX4 TBX5 TBX6 TBXAS1 TCAP TCF12 TCF3 TCF4 TCIRG1 TCOF1 TCTN1 TCTN2 TCTN3 TDP1 TECPR2 TERC TERT TET2 TF TFAP2A TFAP2B TFG TG
TGFA TGFB1 TGFB2 TGFB3 TGFBR1 TGFBR2 TGM1 THOC6 THPO THRA THRB TIMM8A TINF2 TJP2 TLR4 TMCO1 TMEM138 TMEM165 TMEM216 TMEM231 TMEM237 TMEM67 TMEM70 TNFRSF11A TNFRSF11B
TNFRSF13B TNFRSF13C TNFRSF1A TNFSF11 TNFSF12 TNNI2 TNNT1 TNNT3 TNPO3 TNXB TOR1A TP53 TP63 TPI1 TPM2 TPM3 TPO TRAF6 TRAPPC11 TRAPPC2 TRAPPC9 TREM2 TREX1 TRH TRHR
TRIM2 TRIM32 TRIM37 TRIP11 TRMT10A TRPS1 TRPV3 TRPV4 TSC1 TSC2 TSEN34 TSEN54 TSHB TSHR TTC21B TTC7A TTC8 TTI2 TTN TTPA TTR TUBA1A TUBA8 TUBB TUBB2B
TUBB3 TUBB4A TUBG1 TUBGCP6 TUFM TULP1 TWIST1 TWIST2 TYK2 TYR TYROBP UBA1 UBB UBE2A UBE3A UBE3B UBR1 UFD1 UMOD UMPS UNC119 UPB1 UPF3B UQCC2 UROS
USB1 USP9X VAMP1 VANGL1 VANGL2 VARS2 VCP VDR VIPAS39 VLDLR VPS13A VPS13B VPS33B VPS37A VPS53 VRK1 VSX1 VTI1A VWF WAS WASHC5 WDPCP WDR11 WDR19 WDR35
WDR62 WDR81 WFS1 WIPF1 WNK1 WNT1 WNT10A WNT10B WNT3 WNT3A WNT5A WNT7A WRAP53 WRN WT1 WWOX XPA XYLT1 YARS1 YARS2 YWHAE ZBTB16 ZBTB18 ZBTB20 ZBTB24
ZC4H2 ZDHHC15 ZDHHC9 ZEB2 ZFPM2 ZFYVE26 ZFYVE27 ZIC2 ZIC3 ZMPSTE24 ZMYND10 ZNF335 ZNF423 ZNF469 ZNF592 ZSWIM6

Gene list: abnormality of the skeletal system
An abnormality of the skeletal system. (Human Phenotype Ontology, HP_0000924)
Link: http://compbio.charite.de/hpoweb/showterm?id=HP:0000924
